Organism: Danio rerio
Source: Alliance of Genome Resources disease annotations
Evidence codes: IEA electronic annotation

Associated genes (2):
- alad (aminolevulinate dehydratase): implicated via orthology, IEA based on ALAD (Hsa)
- g6pd (glucose-6-phosphate dehydrogenase): marker via orthology, IEA based on G6pd (Rno)

Further genes annotated to more specific terms (24):
- abcg2a (ATP-binding cassette, sub-family G (WHITE), member 2a)
- abcg2d (ATP binding cassette subfamily G member 2 (JR blood group))
- alas1 (5'-aminolevulinate synthase 1)
- alas2 (5'-aminolevulinate synthase 2)
- clpxa (caseinolytic mitochondrial matrix peptidase chaperone subunit Xa)
- clpxb (caseinolytic mitochondrial matrix peptidase chaperone subunit Xb)
- cpox (coproporphyrinogen oxidase)
- cyp1a (cytochrome P450, family 1, subfamily A)
- fech (ferrochelatase)
- gstm.1 (glutathione S-transferase mu, tandem duplicate 1)
- gstm.2 (glutathione S-transferase mu tandem duplicate 2)
- hmbsa (hydroxymethylbilane synthase a)
- hmbsb (hydroxymethylbilane synthase, b)
- mhc1uba (major histocompatibility complex class I UBA)
- mhc1uma (major histocompatibility complex class I UMA)
- mhc1zba (major histocompatibility complex class I ZBA)
- mhc1zca (major histocompatibility complex class I ZCA)
- mhc1zda (major histocompatibility complex class I ZDA)
- mhc1zea (major histocompatibility complex class I ZEA)
- mhc1zfa (major histocompatibility complex class I ZFA)
- mhc1zja (major histocompatibility complex class I ZJA)
- ppox (protoporphyrinogen oxidase)
- urod (uroporphyrinogen decarboxylase)
- uros (uroporphyrinogen III synthase)

Disease: acute porphyria
A porphyria that has symptom abdominal pain, has symptom neuropathy, has symptom autonomic instability and has symptom psychosis.
Identifier: DOID:3133
Synonyms: acute porphyrias; hepatic porphyria
Parent terms: is a porphyria
Child terms with annotated genes: hereditary coproporphyria (1); erythropoietic protoporphyria (8); porphyria cutanea tarda (13); acute intermittent porphyria (3); variegate porphyria (1); hepatoerythropoietic porphyria (1)
